neuromuscular process controlling balance
Canis lupus familiaris, Gene Ontology annotations

Any process that an organism uses to control its balance, the orientation of the organism (or the head of the organism) in relation to the source of gravity. In humans and animals, balance is perceived through visual cues, the labyrinth system of the inner ears and information from skin pressure receptors and muscle and joint receptors.

Identifier: GO:0050885
Parent terms: is a neuromuscular process
Child terms with annotated genes: equilibrioception (5)
Aspect: biological process
Evidence codes: IEA electronic annotation; ISA sequence alignment

Genes annotated directly (1):
- KCNMA1 (potassium calcium-activated channel subfamily M alpha 1): involved in, ISA PMID:8973172

Genes annotated directly: involved in, IEA (7):
- NEUROG1 (neurogenin 1)
- CLRN1 (clarin 1)
- NLGN2 (neuroligin 2)
- TIFAB (TIFA inhibitor)
- SHANK3 (SH3 and multiple ankyrin repeat domains 3)
- SHANK1 (SH3 and multiple ankyrin repeat domains 1)
- USH1C (USH1 protein network component harmonin)

Further genes annotated to more specific terms (4):
USH1G, MYO7A, PCDH15, CDH23
